Phenotype: Proximal placement of thumb
Species: Homo sapiens
Database: Human Phenotype Ontology gene annotations
Description: Proximal mislocalization of the thumb.
Identifier: HP:0009623
Synonyms: Attachment of thumb close to wrist; Low implantation of the thumb; Low-set thumb; Proximally placed thumbs
Parent terms: is a Deviation of the thumb

Genes with this phenotype in their diseases (52):
- ALG12 (ALG12 alpha-1,6-mannosyltransferase): ALG12-CDG (ORPHA:79324, occasional)
- AMOTL1 (angiomotin like 1): craniofaciocardiohepatic syndrome (OMIM:621192, 1/1)
- ANKRD11 (ankyrin repeat domain 11): 16q24.3 microdeletion syndrome (ORPHA:261250, occasional)
- B3GLCT (beta 3-glucosyltransferase): Peters plus syndrome (OMIM:261540)
- BAP1 (BRCA1 associated deubiquitinase 1): Kury-Isidor syndrome (OMIM:619762, 1/11)
- BMP4 (bone morphogenetic protein 4): Microphthalmia with brain and digit anomalies (ORPHA:139471, occasional)
- BRCA1 (BRCA1 DNA repair associated): Fanconi anemia, complementation group S (OMIM:617883, very rare)
- BRD4 (bromodomain containing 4): Cornelia de Lange syndrome (ORPHA:199, very frequent)
- CACHD1 (cache domain containing 1): Davis-Wells syndrome (OMIM:621566, 1/6)
- CDC42 (cell division cycle 42): Takenouchi-Kosaki syndrome (ORPHA:487796, occasional); Takenouchi-Kosaki syndrome (OMIM:616737)
- CHASERR (CHD2 adjacent suppressive regulatory RNA): neurodevelopmental disorder with dysmorphic facies, absent speech and ambulation, and brain abnormalities (OMIM:621012, 1/1)
- CILK1 (ciliogenesis associated kinase 1): Cranioectodermal dysplasia 6 (OMIM:621337, 4/5)
- CRIPT (CXXC repeat containing interactor of PDZ3 domain): Rothmund-Thomson syndrome type 3 (OMIM:615789)
- CTCF (CCCTC-binding factor): CTCF-related neurodevelopmental disorder (OMIM:615502, 1/46)
- DHCR7 (7-dehydrocholesterol reductase): Smith-Lemli-Opitz syndrome (ORPHA:818, frequent); Smith-Lemli-Opitz syndrome (OMIM:270400)
- EFTUD2 (elongation factor Tu GTP binding domain containing 2): mandibulofacial dysostosis-microcephaly syndrome (OMIM:610536, occasional)
- EIF4A3 (eukaryotic translation initiation factor 4A3): Richieri Costa-Pereira syndrome (OMIM:268305, 14/26)
- ERI1 (exoribonuclease 1): spondyloepimetaphyseal dysplasia, Guo-Campeau type (OMIM:620663, 1/1)
- ESCO2 (establishment of sister chromatid cohesion N-acetyltransferase 2): Roberts syndrome (ORPHA:3103, very frequent)
- FLNA (filamin A): Otopalatodigital syndrome type 1 (ORPHA:90650, frequent)
- FRA10AC1 (FRA10A associated CGG repeat 1): neurodevelopmental disorder with growth retardation, dysmorphic facies, and corpus callosum abnormalities (OMIM:620113, 1/5)
- GATA4 (GATA binding protein 4): 8p23.1 microdeletion syndrome (ORPHA:251071, occasional)
- HDAC8 (histone deacetylase 8): Cornelia de Lange syndrome (ORPHA:199, very frequent); Cornelia de Lange syndrome 5 (OMIM:300882, 5/5)
- HOXA13 (homeobox A13): hand-foot-genital syndrome (OMIM:140000, 1/1); Hand-foot-genital syndrome (ORPHA:2438, very frequent)
- KCNH1 (potassium voltage-gated channel subfamily H member 1): Temple-Baraitser syndrome (OMIM:611816, 6/6)
- LEF1 (lymphoid enhancer binding factor 1): Ectodermal dysplasia 17 with or without limb malformations (OMIM:621224, 1/12)
- LONP1 (lon peptidase 1, mitochondrial): CODAS syndrome (OMIM:600373, occasional)
- MAU2 (MAU2 sister chromatid cohesion factor): Cornelia de Lange syndrome (ORPHA:199, very frequent); Cornelia de Lange syndrome 7 (OMIM:621570, 3/17)
- MED16 (mediator complex subunit 16): Guillouet-Gordon syndrome (OMIM:621220, 1/1)
- MGAT2 (alpha-1,6-mannosyl-glycoprotein 2-beta-N-acetylglucosaminyltransferase): MGAT2-congenital disorder of glycosylation (OMIM:212066)
- NIPBL (NIPBL cohesin loading factor): Cornelia de Lange syndrome (ORPHA:199, very frequent); Cornelia de Lange syndrome 1 (OMIM:122470, 20/47)
- NKX3-2 (NK3 homeobox 2): spondylo-megaepiphyseal-metaphyseal dysplasia (OMIM:613330, 1/3)
- NOG (noggin): brachydactyly type B2 (OMIM:611377, frequent)
- PTRH2 (peptidyl-tRNA hydrolase 2): neurologic, endocrine, and pancreatic disease, multisystem, infantile-onset 1 (OMIM:616263, 2/2); Infantile multisystem neurologic-endocrine-pancreatic disease (ORPHA:456312, frequent)
- RAD21 (RAD21 cohesin complex component): Cornelia de Lange syndrome (ORPHA:199, very frequent)
- RAD51C (RAD51 paralog C): Fanconi anemia complementation group O (OMIM:613390, 1/3)
- RECQL (RecQ like helicase): RECON progeroid syndrome (OMIM:620370, 1/3)
- RRAS2 (RAS related 2): noonan syndrome 12 (OMIM:618624, 1/9)
- SHMT2 (serine hydroxymethyltransferase 2): neurodevelopmental disorder with cardiomyopathy, spasticity, and brain abnormalities (OMIM:619121, 3/5)
- SIN3A (SIN3 transcription regulator family member A): 15q24 microdeletion syndrome (ORPHA:94065, occasional); chromosome 15q24 deletion syndrome (OMIM:613406)
- SLC26A2 (solute carrier family 26 member 2): Diastrophic dysplasia (ORPHA:628, very frequent)
- SLC6A1 (solute carrier family 6 member 1): Proximal 3p25.3 microdeletion syndrome (ORPHA:435638, occasional)
- SLC6A11 (solute carrier family 6 member 11): Proximal 3p25.3 microdeletion syndrome (ORPHA:435638, occasional)
- SMC1A (structural maintenance of chromosomes 1A): Cornelia de Lange syndrome (ORPHA:199, very frequent); Cornelia de Lange syndrome 2 (OMIM:300590)
- SMC3 (structural maintenance of chromosomes 3): Cornelia de Lange syndrome (ORPHA:199, very frequent); Cornelia de Lange syndrome 3 (OMIM:610759, 1/1)
- TBX5 (T-box transcription factor 5): Holt-Oram syndrome (OMIM:142900, 3/3)
- TFAP2A (transcription factor AP-2 alpha): branchiooculofacial syndrome (OMIM:113620)
- TP63 (tumor protein p63): EEC syndrome (ORPHA:1896, occasional)
- WDR26 (WD repeat domain 26): Skraban-Deardorff syndrome (OMIM:617616, 1/10)
- ZC4H2 (zinc finger C4H2-type containing): Wieacker-Wolff syndrome (OMIM:314580)
- ZIC3 (Zic family zinc finger 3): VACTERL association, X-linked, with or without hydrocephalus (OMIM:314390)
- ZNF462 (zinc finger protein 462): Weiss-Kruszka Syndrome (ORPHA:502430, very rare); Weiss-Kruszka syndrome (OMIM:618619, 1/24)
